microRNA set: pseudopodium (GO:0031143)
Species: Rattus norvegicus
Database: miEAA, GO Annotations indirect mature

microRNAs (2):
- rno-miR-378a-3p
- rno-miR-290
